Organism: Escherichia coli K-12 MG1655
Source: iModulonDB, dataset precise1k
Method: independent component analysis of an RNA expression compendium
Expression variance explained: 0.11%

Member genes:
- uhpA (b3669): DNA-binding transcriptional activator UhpA [Transcription]
- ilvN (b3670): acetohydroxy acid synthase I subunit IlvN [Amino acid transport and metabolism]
- ilvB (b3671): acetohydroxy acid synthase I subunit IlvB [Coenzyme transport and metabolism]
- ymjB (b4524): pseudo

iModulon: Ile/Val iModulon
Function: Isoleucine and valine biosynthesis
Category: Uncharacterized
